Organism: Rattus norvegicus
Source: miEAA, GO Annotations indirect mature

microRNAs (16):
- rno-miR-132-3p
- rno-miR-133a-3p
- rno-miR-133a-5p
- rno-miR-139-5p
- rno-miR-141-3p
- rno-miR-192-5p
- rno-miR-200a-3p
- rno-miR-200b-3p
- rno-miR-200c-3p
- rno-miR-215
- rno-miR-320-3p
- rno-miR-34a-3p
- rno-miR-378a-3p
- rno-miR-429
- rno-miR-450a-5p
- rno-miR-9a-5p

microRNA set: hippocampus development (GO:0021766)
